negative regulation of transforming growth factor beta production (GO:0071635)
Rattus norvegicus, miEAA, GO Annotations indirect mature

microRNAs (1):
- rno-miR-34a-5p
